# N-Glycan biosynthesis

Organism: Homo sapiens
Source: miEAA, miRPathDB KEGG mature

microRNAs (4):
hsa-miR-146a-5p hsa-miR-7153-5p hsa-miR-892a hsa-miR-146b-5p
